Curated Gene Ontology annotations of one organism
Evidence codes: EXP inferred from experiment

cyclohexanol dehydrogenase activity (molecular function, GO:0018460)
- cpnA (Cyclopentanol dehydrogenase): enables, EXP PMID:12406764

cyclopentanol dehydrogenase activity (molecular function, GO:0055041)
- cpnA: enables, EXP PMID:12406764

Organism: Comamonas sp. NCIMB 9872
